Organism: Caenorhabditis elegans
Source: WormBase phenotype annotations

Genes whose perturbation gives this phenotype (16):
- aqp-2 (Aquaporin-9): (RNAi) WBPaper00065560
- chtb-1 (Chitin binding domain (ChtBD2) containing chtb-1): (RNAi) WBPaper00065560
- clec-78 (C-type LECtin): (RNAi) WBPaper00065560
- egl-46 (Transcription factor egl-46): (RNAi) WBPaper00065560
- F30H5.3 (BPTI/Kunitz inhibitor domain-containing protein): (RNAi) WBPaper00065560
- gas-1 (putative NADH dehydrogenase): (RNAi) WBPaper00044687
- hbl-1 (C2H2-type domain-containing protein;Hunchback-like protein): (RNAi) WBPaper00065560
- M04C9.10: (allele) WBPaper00064375
- mir-2 (ncRNA): (allele) WBPaper00064375
- mlt-11 (Papilin): (RNAi) WBPaper00065560
- nuo-1 (NADH dehydrogenase): (RNAi) WBPaper00044687
- ppfr-1 (Serine/threonine-protein phosphatase 4 regulatory subunit 1): (allele) WBPaper00064375
- sid-1 (Systemic RNA interference defective protein 1): (allele) WBPaper00064375
- sid-3 (Tyrosine-protein kinase sid-3): (allele) WBPaper00064375
- Y43F8B.3 (BPTI/Kunitz inhibitor domain-containing protein): (RNAi) WBPaper00065560
- zag-1 (Zinc finger E-box-binding homeobox protein zag-1): (RNAi) WBPaper00065560

Phenotype: neuron degeneration reduced
Animals exhibit a reduction in neuron degeneration, compared to control animals.
Identifier: WBPhenotype:0002589
Parent terms: is a neuron degeneration variant
